positive regulation of intrinsic apoptotic signaling pathway in response to DNA damage by p53 class mediator
Drosophila melanogaster, Gene Ontology annotations

Any process that activates or increases the frequency, rate or extent of intrinsic apoptotic signaling pathway in response to DNA damage by p53 class mediator.

Identifier: GO:1902167
Synonyms: up regulation of intrinsic apoptotic signaling pathway in response to DNA damage by p53 class mediator; up-regulation of intrinsic apoptotic signaling pathway in response to DNA damage by p53 class mediator; upregulation of intrinsic apoptotic signaling pathway in response to DNA damage by p53 class mediator
Parent terms: is a regulation of intrinsic apoptotic signaling pathway in response to DNA damage by p53 class mediator; is a positive regulation of intrinsic apoptotic signaling pathway in response to DNA damage; is a positive regulation of intrinsic apoptotic signaling pathway by p53 class mediator
Regulates: positively regulates intrinsic apoptotic signaling pathway in response to DNA damage by p53 class mediator
Aspect: biological process
Evidence codes: IMP mutant phenotype

Genes annotated directly (1):
- Clbn (Caliban): involved in, IMP PMID:22964637
